aortitis
Homo sapiens, Harmonizome dataset DISEASES Text-mining Gene-Disease Association Evidence Scores

Set type: disease
Association: gene-disease associations from automated text-mining of biomedical literature
Measurement: association by text-mining

Genes (22):
- CRP (C-reactive protein)
- SMUG1 (single-strand-selective monofunctional uracil-DNA glycosylase 1)
- RERE (arginine-glutamic acid dipeptide repeats)
- PRTN3 (proteinase 3)
- LCA10
- IL6R (interleukin 6 receptor)
- REN (renin)
- PDSS1 (decaprenyl diphosphate synthase subunit 1)
- MPO (myeloperoxidase)
- IL1RN (interleukin 1 receptor antagonist)
- NOD1 (nucleotide binding oligomerization domain containing 1)
- PPBP (pro-platelet basic protein)
- EXTL3 (exostosin like glycosyltransferase 3)
- UCN (urocortin)
- PF4 (platelet factor 4)
- OR10T2 (olfactory receptor family 10 subfamily T member 2)
- HLA-C (major histocompatibility complex, class I, C)
- HSPG2 (heparan sulfate proteoglycan 2)
- RAG2 (recombination activating 2)
- ITGAM (integrin subunit alpha M)
- RARS1 (arginyl-tRNA synthetase 1)
- HLA-A (major histocompatibility complex, class I, A)
